Organism: Mus musculus
Source: miEAA, GO Annotations indirect mature

microRNAs (7):
- mmu-miR-5101
- mmu-miR-3095-5p
- mmu-miR-34b-5p
- mmu-miR-324-3p
- mmu-miR-208a-5p
- mmu-miR-26a-5p
- mmu-miR-24-3p

microRNA set: mast cell migration (GO:0097531)
